microRNA set: GO0003007 heart morphogenesis
Species: Rattus norvegicus
Database: miEAA, miRWalk GO mature

microRNAs (3):
rno-miR-1-3p, rno-miR-29b-3p, rno-miR-31a-5p
